Organism: Xenopus laevis
Source: Gene Ontology annotations
Aspect: biological process
Evidence codes: ISS sequence or structural similarity

Genes annotated directly (1):
- nol11.S (nucleolar protein 11 S homeolog): acts upstream of or within, ISS

GO term: positive regulation of transcription of nucleolar large rRNA by RNA polymerase I
Any process that activates or increases the frequency, rate or extent of transcription of nuclear large rRNA mediated by RNA polymerase I.
Identifier: GO:1901838
Synonyms: activation of transcription of nuclear rRNA large Pol I transcript; positive regulation of transcription of nuclear large rRNA transcript from RNA polymerase I promoter; positive regulation of transcription of nuclear rRNA large Pol I transcript; up regulation of transcription of nuclear large rRNA transcript from RNA polymerase I promoter; up regulation of transcription of nuclear rRNA large Pol I transcript; up-regulation of transcription of nuclear large rRNA transcript from RNA polymerase I promoter
Parent terms: is a positive regulation of transcription by RNA polymerase I; is a regulation of transcription of nucleolar large rRNA by RNA polymerase I
Regulates: positively regulates nucleolar large rRNA transcription by RNA polymerase I
